endometrial hyperplasia
Homo sapiens, Rat Genome Database disease ontology annotations

An uterine benign neoplasm that is characterized by excessive proliferation of the cells of the endometrium.

Identifier: DOID:0080365
Synonyms: endometrial hyperplasias
Parent terms: is a uterine benign neoplasm; is a endometrial disease
Child terms with annotated genes: Endometrial Intraepithelial Neoplasia (1)
Evidence codes: EXP inferred from experiment; IAGP association of genotype and phenotype; IEP expression pattern

Genes annotated directly (16):
- PTEN (phosphatase and tensin homolog): EXP from CTD PMID:16402032
- KRAS (KRas proto-oncogene, GTPase): IAGP PMID:19419940
- SKP2 (S-phase kinase associated protein 2): IEP PMID:16080017
- DDX1 (DEAD-box helicase 1): EXP from CTD PMID:22248470
- CELSR2 (cadherin EGF LAG seven-pass G-type receptor 2): EXP from CTD PMID:22248470
- PTK2 (protein tyrosine kinase 2): IEP PMID:15536334
- TFF1 (trefoil factor 1): IEP PMID:9221798
- CDC25B (cell division cycle 25B): IEP PMID:14559803
- H19 (H19 imprinted maternally expressed transcript): IEP PMID:15228427
- JUP (junction plakoglobin): IEP PMID:12635138
- CDKN1C (cyclin dependent kinase inhibitor 1C): EXP from CTD PMID:22064387
- CDC25C (cell division cycle 25C): IEP PMID:12931023
- BIRC5 (baculoviral IAP repeat containing 5): IEP PMID:16803539
- CSRP1 (cysteine and glycine rich protein 1): EXP from CTD PMID:22248470
- MMP7 (matrix metallopeptidase 7): IEP PMID:17352221
- CA9 (carbonic anhydrase 9): IEP PMID:17452774
